# pseudohypoparathyroidism

Organism: Rattus norvegicus
Source: Rat Genome Database disease ontology annotations
Evidence codes: ISO sequence orthology; ISS sequence or structural similarity

A metal metabolism disorder that is characterized by end-organ resistance to parathyroid hormone and/or a constellation of symptoms collectively termed Albright’s hereditary osteodystrophy, which include shortening and widening of long bones located in the hand or located in the foot along with short stature, obesity, and rounded face.

Genes annotated directly (2):
- Gnas (GNAS complex locus): ISO PMID:10487696; ISO PMID:11600516; ISO from ClinVar PMID:11784876; 3 more
- Pth1r (parathyroid hormone 1 receptor): ISO from ClinVar PMID:25741868

Further genes annotated to more specific terms (3):
- Ghsr (growth hormone secretagogue receptor)
- Pthlh (parathyroid hormone-like hormone)
- Stx16 (syntaxin 16)

Identifier: DOID:4184
Synonyms: PHP
Parent terms: is a calcium metabolism disease; is a metal metabolism disorder; is a Metabolic Bone Diseases
Child terms with annotated genes: pseudohypoparathyroidism type 1C (1); pseudohypoparathyroidism type 1A (2); pseudohypoparathyroidism type 1B (3); pseudopseudohypoparathyroidism (1)
